mitochondrial double-strand break repair via homologous recombination
Macaca mulatta, Gene Ontology annotations

The repair of a double-strand break in mitochondrial DNA in which the broken DNA molecule is repaired using homologous sequences.

Identifier: GO:0097552
Synonyms: mtDSB repair via homologous recombination
Parent terms: is a recombinational repair; is a mitochondrial double-strand break repair
Aspect: biological process
Evidence codes: IBA biological aspect of ancestor

Genes annotated directly (1):
- MRE11 (MRE11 homolog, double strand break repair nuclease): involved in, IBA
